Organism: Caenorhabditis elegans
Source: WormBase phenotype annotations

Genes whose perturbation gives this phenotype (5):
- pmk-2 (Mitogen-activated protein kinase pmk-2;mitogen-activated protein kinase): (allele) WBPaper00056945
- srf-10: (allele) WBPaper00001280
- srf-3 (UDP-galactose/UDP-N-acetylglucosamine transporter srf-3): (allele) WBPaper00001280
- nsy-1 (Mitogen-activated protein kinase kinase kinase nsy-1;mitogen-activated protein kinase kinase kinase): (allele) WBPaper00001480; (allele) WB:WBVar00275414
- srf-2 (Glycosyltransferase family 92 protein F59C6.8): (allele) WBPaper00001280

Further genes annotated to more specific terms (8):
bah-3 daf-1 daf-11 daf-14 daf-4 daf-7 daf-8 nhr-49

Phenotype: stage specific cuticle antigenicity variant
Animals display cuticle components displayed by animals of a different developmental stage, compared to control.
Identifier: WBPhenotype:0001677
Parent terms: is a surface antigenicity variant
Child terms with annotated genes: constitutive larval display (10)
